Organism: Homo sapiens
Source: miEAA, NPInter mature

microRNAs (3):
hsa-miR-149-3p hsa-miR-3064-3p hsa-miR-6504-3p

microRNA set: LINC00610
